Transcription factor: ZNF292 (zinc finger protein 292)
Species: Homo sapiens
Database: ChEA3 tissue library, osteoblast
Content: genes co-expressed with the factor in samples of this tissue

Co-expressed genes (300):
RLF, REST, KDM4C, DENND4C, CEP350, ATL3, BRWD1, RSBN1, CHMP1B2P, ZNF148, LRIG2, ANKRD36B, CEP85L, PIAS2, HAPSTR1, RO60, ARID2, RLIM, ANKRD36, TNKS, TRPS1, LRBA, ERCC6L2, MYO9A, KDM5A,
BLTP3B, RP11-792A8.3, LRP2BP, RC3H1, INO80D, RIMKLBP2, ZMYM2, KMT2C, NBAS, FRYL, GCSAML, RP11-274B21.1, CEP192, VCPIP1, APPL1, DMXL1, BIRC6, RUFY2, UBR5, FRS2, CSNK1A1, DPYSL2, ZSCAN20, FOXP1, PHC3,
PSMD10P1, ZNF654, PSD3, LCOR, DENND4A, CEP295, ARFGEF1, ZNF451, IFT70A, RP11-274J7.3, PTEN, ZNF91, BLTP1, ZNF264, RP11-157K17.5, ZDHHC20, DST, XRN1, PAFAH1B2, UHRF2P1, MLH3, CHD9, ANGEL2, ERBIN, USP34,
MKLN1, ANKRD36C, POU2F1, RNF169, RP11-317B17.4, ANKRD12, JMJD1C, DENND1B, TRIM33, ZBTB41, PTPN14, ALMS1, DDHD1, KANSL1L, SPATA31G1, RAPGEF6, RPS20P20, PPP3CA, ZDBF2, TTC34, RP11-1264N5.1, SATB2, FBXL20, CACUL1, ZNF782,
CTD-2375G15.1, SLC39A9, AKAP9, INTS6, LIFR, AC016549.1, SLC30A7, TAOK1, BNIP3P42, ZBED6, ZXDB, ZBTB20, BLID, CLDN20, RBMS3, CENPC, TDRD3, PCM1, KLHL11, ZC3H11A, ARIH1, RP11-484L7.2, CFI, MIB1, PARGP1,
ZBTB1, AC000367.1, SP3, PAN3, ATG2B, TBCAP2, SNX13, AP004289.2, MAP3K2, TIGD1, ZMYM1, ZNF652, MRPL37P1, ATM, ADGB, ZNF708, UBE3A, HNRNPRP1, INSR, ZNF780B, RPL36AP41, RP11-454F8.2, TENT2, USP9X, TCP11L2,
ZNF808, RP1-168P16.3, TBL1XR1, SLC16A4, GAPVD1, HIPK3, ZYG11B, ZNF805, SHOC1, HECTD1, RYKP1, UBE4A, S100PBP, RALGAPA1P1, RP1-261D10.1, RP11-108A14.2, BMS1P2, KCTD18, COX6CP14, CTD-2342N23.2, GDAP2, OR7E13P, SCYL3, ZMYM4, OR7E2P,
POU5F1P5, FBXL4, RTL1, SRMP2, USF3, ADAMTS6, MED13, TOGARAM1, RPL36AP48, ARHGAP12, SYNE1, SPICE1, NRXN2, SHPRH, TECRL, CLEC4E, TNRC6B, CDK13, LIN7C, ESR1, MTND2P2, ZNF638, ZNF484, IPMK, CCDC171,
FAM204CP, WASHC4, DPY19L1P1, SMAD5, PRDX2P3, CFL1P1, TENT5A, HLA-DPB2, SBNO1, RICTOR, MGA, AC159540.14, HSPE1P26, RAP2A, SPG11, VNN3P, HUWE1, WDFY3, RP11-54P19.1, SFRP4, RP11-329J18.4, YEATS2, PCDHGB9P, APPBP2, CPLANE1,
BRAF, GGNBP1, CATSPERT, RP11-16E23.4, CCDC7, RP3-509L4.3, RP11-82O19.2, SMG1P3, ASH1L, RP11-174F8.1, CDHR5, TULP4, SLC41A2, CRYBG3, FBXO21, TMEM161B, AC092881.1, ATP5PDP4, ZBTB37, SETX, SLC4A7, HSPD1P11, ZNF717, SOCS6, SCAMP1,
PHF3, ATP5PBP1, IRF2BP2, RP11-5N19.3, N4BP2, RP11-81B10.2, RBM15, NRIP1, TATDN1P1, SMG1P1, RP11-453N18.1, DYRK1A, FBXO25, VPS13D, BRD10, PAPOLG, LINGO3, HELZ, RPL18P10, LCA5, PRR13P1, DNAJC13, KIAA0825, KCNJ13, DDX18P1,
DYNC2H1, RNMT, AC005189.6, CAND1, CYP46A1, OMG, BTBD18, TIAM2, SNX2P2, CHIC1, AC019070.1, ZNF236, DYNAP, CCDC144CP, AP000769.1, ATP7A, SPATA1, EPC1, MBD5, MARK2P8, TBC1D23, CTB-20D2.1, RP11-397P13.6, MALT1, APOBEC4
